# TG(14:1(9Z)/20:3n6/22:5(4Z,7Z,10Z,13Z,16Z))

Organism: Homo sapiens
Source: Harmonizome dataset HMDB Metabolites of Enzymes
Set type: metabolite
Association: protein-metabolite associations by manual literature curation
Measurement: association by literature curation

Genes (34):
PNLIPRP2 APOC3 CES1 LIPE APOA1 PNPLA3 SLC27A1 LIPC CPT2 DGAT2 LPL MOGAT1 CPT1B APOB PNLIPRP1 APOA5 PNLIP APOA4 CETP CPT1A CD36 PNPLA4 APOE MOGAT3 MOGAT2
MGLL DGAT1 LIPA P4HB LIPG LIPF PLB1 CEL MTTP

Link: http://www.hmdb.ca/metabolites/HMDB48153
